# Transcriptional Regulation by TP53

Organism: Homo sapiens
Source: Harmonizome dataset Reactome Pathways 2024
Set type: pathway
Association: protein-pathway associations from curated pathways
Measurement: association by literature curation

Genes (357):
AGO1, AGO2, AGO3, AGO4, AIFM2, AKT1, AKT2, AKT3, APAF1, ARID3A, ATF2, ATM, ATR, ATRIP, AURKA, AURKB, BANP, BARD1, BAX, BBC3, BCL2L14, BCL6, BID, BIRC5, BLM,
BNIP3L, BRCA1, BRD1, BRD7, BRIP1, BRPF1, BRPF3, BTG2, CARM1, CASP1, CASP10, CASP2, CASP6, CCNA1, CCNA2, CCNB1, CCNE1, CCNE2, CCNG1, CCNH, CCNK, CCNT1, CCNT2, CDC25C, CDK1,
CDK12, CDK13, CDK2, CDK5, CDK5R1, CDK7, CDK9, CDKN1A, CDKN1B, CDKN2A, CHD3, CHD4, CHEK1, CHEK2, CHM, CNOT1, CNOT10, CNOT11, CNOT12, CNOT2, CNOT3, CNOT4, CNOT6, CNOT6L, CNOT7,
CNOT8, CNOT9, COX4I1, COX4I2, COX5A, COX5B, COX6A1, COX6A2, COX6B1, COX6B2, COX6C, COX7A1, COX7A2, COX7A2L, COX7B, COX7C, COX8A, COX8C, COXFA4, CPAP, CRADD, CREBBP, CSNK2A1, CSNK2A2, CSNK2B,
CTDP1, CYCS, DAXX, DDB2, DDIT4, DNA2, DYRK2, E2F1, E2F4, E2F7, E2F8, EHMT1, EHMT2, ELL, ELOA, ELOA2, ELOB, ELOC, EP300, ERCC2, ERCC3, EXO1, FANCC, FANCD2, FANCI,
FAS, FOS, G6PD, GADD45A, GATAD2A, GATAD2B, GLS, GLS2, GPI, GPX2, GSR, GTF2F1, GTF2F2, GTF2H1, GTF2H2, GTF2H3, GTF2H4, GTF2H5, HDAC1, HDAC2, HIGD1C, HIPK1, HIPK2, HUS1, IGFBP3,
ING2, ING5, JMY, JUN, KAT5, KAT6A, KMT5A, L3MBTL1, LAMTOR1, LAMTOR2, LAMTOR3, LAMTOR4, LAMTOR5, MAP2K6, MAPK11, MAPK14, MAPKAP1, MAPKAPK5, MBD3, MDC1, MDM2, MDM4, MEAF6, MLH1, MLST8,
MNAT1, MOV10, MRE11, MSH2, MTA2, MTOR, NBN, NDRG1, NELFA, NELFB, NELFCD, NELFE, NLRC4, NOC2L, NPM1, NUAK1, PCBP4, PCNA, PDPK1, PERP, PHF20, PIDD1, PIN1, PIP4K2A, PIP4K2B,
PIP4K2C, PIP4P1, PLAGL1, PLK2, PLK3, PMAIP1, PML, PMS2, POLR2A, POLR2B, POLR2C, POLR2D, POLR2E, POLR2F, POLR2G, POLR2H, POLR2I, POLR2J, POLR2K, POLR2L, POU4F1, POU4F2, PPP1R13B, PPP1R13L, PPP2CA,
PPP2CB, PPP2R1A, PPP2R1B, PPP2R5C, PRDM1, PRDX1, PRDX2, PRDX6, PRELID1, PRELID3A, PRKAA1, PRKAA2, PRKAB1, PRKAB2, PRKAG1, PRKAG2, PRKAG3, PRMT1, PRMT5, PRR5, PTEN, RABGGTA, RABGGTB, RAD1, RAD17,
RAD50, RAD51D, RAD9A, RAD9B, RBBP4, RBBP7, RBBP8, RBL1, RBL2, RFC2, RFC3, RFC4, RFC5, RFFL, RGCC, RHEB, RHNO1, RICTOR, RMI1, RMI2, RNF34, RPA1, RPA2, RPA3, RPS27A,
RPTOR, RRAGA, RRAGB, RRAGC, RRAGD, RRM2B, SCO2, SESN1, SESN2, SESN3, SETD9, SFN, SGK1, SLC38A9, SMYD2, SSRP1, STEAP3, STK11, SUPT16H, SUPT4H1, SUPT5H, TAF1, TAF10, TAF11, TAF12,
TAF13, TAF15, TAF1L, TAF2, TAF3, TAF4, TAF4B, TAF5, TAF6, TAF7, TAF7L, TAF9, TAF9B, TBP, TCEA1, TFDP1, TFDP2, TIGAR, TMEM219, TNFRSF10A, TNFRSF10B, TNFRSF10C, TNFRSF10D, TNRC6A, TNRC6B,
TNRC6C, TOP3A, TOPBP1, TP53, TP53AIP1, TP53BP2, TP53I3, TP53INP1, TP53RK, TP63, TP73, TPX2, TRIAP1, TSC1, TSC2, TTC5, TXN, TXNRD1, UBA52, UBB, UBC, USP2, USP7, WRN, YWHAB,
YWHAE, YWHAG, YWHAH, YWHAQ, YWHAZ, ZNF385A, ZNF420

Link: https://reactome.org/PathwayBrowser/#/R-HSA-3700989
